regulation of transcription elongation by RNA polymerase II
Xenopus tropicalis, Gene Ontology annotations

Any process that modulates the frequency, rate or extent of transcription elongation, the extension of an RNA molecule after transcription initiation and promoter clearance by the addition of ribonucleotides, catalyzed by RNA polymerase II.

Identifier: GO:0034243
Synonyms: regulation of RNA elongation from RNA polymerase II promoter; regulation of transcription elongation from RNA polymerase II promoter
Parent terms: is a regulation of DNA-templated transcription elongation
Regulates: regulates transcription elongation by RNA polymerase II
Child terms with annotated genes: positive regulation of transcription elongation by RNA polymerase II (13); negative regulation of transcription elongation by RNA polymerase II (5)
Aspect: biological process
Evidence codes: IBA biological aspect of ancestor; IEA electronic annotation

Genes annotated directly (2):
- supt4h1 (SPT4 homolog, DSIF elongation factor subunit): acts upstream of or within, IEA
- zmynd11 (zinc finger MYND-type containing 11): acts upstream of or within, IEA | involved in, IBA

Further genes annotated to more specific terms (18):
- cdc73 (cell division cycle 73)
- nelfb (negative elongation factor complex member B)
- ocel1.2 (occludin/ELL domain containing 1 gene 2)
- nelfe (negative elongation factor complex member E)
- wdr82 (WD repeat domain 82)
- rnf168 (ring finger protein 168, E3 ubiquitin protein ligase)
- cdk13 (cyclin-dependent kinase 13)
- nelfcd (negative elongation factor complex member C/D)
- nelfa (negative elongation factor complex member A)
- tox4 (TOX high mobility group box family member 4)
- gtf2f1 (general transcription factor IIF subunit 1)
- cdk9 (cyclin-dependent kinase 9)
- btbd18 (BTB domain containing 18)
- ell2 (elongation factor, RNA polymerase II 2)
- cdk12 (cyclin-dependent kinase 12)
- ell (elongation factor RNA polymerase II)
- ell3 (elongation factor RNA polymerase II-like 3)
- leo1 (LEO1 homolog, Paf1/RNA polymerase II complex component)
